# Prl (prolactin)

Organism: Mus musculus
Source: TFLink, small-scale evidence

Targets (2):
- Csn2 (casein beta): inferred by curator [TRRUST]; PMID 12060651, 29087512
- Cops2 (COP9 signalosome subunit 2): inferred by curator [TRRUST]; PMID 12060651, 29087512
